ANGEL1 (Homo sapiens): relations recorded in curated interaction databases

ANGEL1 interacts with APOBEC3D (IntAct/BioGRID) [PMID 28514442, 33961781]; ARHGAP25 (BioGRID) [PMID 26186194]; ARL1 (BioGRID) [PMID 35844135]; ATG16L1 (BioGRID) [PMID 37689310]; ATG9A (BioGRID) [PMID 34369648]; B2M (IntAct) [PMID 28169297]; CD63 (BioGRID) [PMID 33961781]; CFTR (IntAct) [PMID 36012204]; CLEC16A (BioGRID) [PMID 36538041]; DISC1 (IntAct/BioGRID) [PMID 31413325, 33961781]; EGLN3 (BioGRID) [PMID 26972000]; EIF3A (BioGRID) [PMID 24981860]; EIF3B (BioGRID) [PMID 24981860]; EIF3C (BioGRID) [PMID 24981860]; EIF3D (BioGRID) [PMID 24981860]; EIF3E (BioGRID) [PMID 24981860]; EIF3F (BioGRID) [PMID 24981860]; EIF3G (BioGRID) [PMID 24981860]; EIF3H (BioGRID) [PMID 24981860]; EIF3I (BioGRID) [PMID 24981860]; EIF3K (BioGRID) [PMID 24981860]; EIF3L (BioGRID) [PMID 24981860]; EIF3M (BioGRID) [PMID 24981860]; EIF4A2 (BioGRID) [PMID 24981860]; EIF4E (IntAct/BioGRID) [PMID 24981860, 26186194, 28514442, 33961781].
ANGEL1 interacts with EIF4EBP1 (BioGRID) [PMID 24981860]; EIF4EBP2 (BioGRID) [PMID 24981860]; EIF4ENIF1 (BioGRID) [PMID 24981860]; EIF4G1 (BioGRID) [PMID 24981860]; EIF4G3 (BioGRID) [PMID 24981860]; ERCC4 (BioGRID) [PMID 33961781]; EXD2 (BioGRID) [PMID 32877691]; FAM120A (BioGRID) [PMID 33961781]; FAM218A (BioGRID) [PMID 33961781]; FBXO10 (BioGRID) [PMID 33961781]; FGFRL1 (IntAct/BioGRID) [PMID 28514442]; HOXB1 (BioGRID) [PMID 33961781]; HSCB (IntAct/BioGRID) [PMID 28380382]; HTR2C (IntAct/BioGRID) [PMID 28514442, 33961781]; IQCN (IntAct/BioGRID) [PMID 28514442, 33961781]; KCNK3 (IntAct) [PMID 36012204]; LMO2 (BioGRID) [PMID 33961781]; LSM14A (BioGRID) [PMID 35271311]; MICU1 (IntAct/BioGRID) [PMID 28514442, 33961781]; MTHFD1L (BioGRID) [PMID 33961781]; OR10H1 (BioGRID) [PMID 33961781]; PIP (BioGRID) [PMID 33961781]; RAB7A (BioGRID) [PMID 34432599]; RAF1 (IntAct) [PMID 37045861]; RECQL4 (BioGRID) [PMID 29229926].
ANGEL1 interacts with SCNN1D (IntAct/BioGRID) [PMID 28514442, 33961781]; SLC25A18 (BioGRID) [PMID 33961781]; SSH3 (IntAct/BioGRID) [PMID 28514442, 33961781]; TRIM33 (BioGRID) [PMID 31753913]; ZAR1L (BioGRID) [PMID 33961781]; ZNF414 (IntAct/BioGRID) [PMID 26186194, 28514442, 33961781].